Organism: Homo sapiens
Source: Harmonizome dataset GO Molecular Function Annotations
Set type: molecular function
Association: gene-molecular function associations from curated gene annotations
Measurement: association by literature curation

Genes (17):
ACOT1, ACOT11, ACOT12, ACOT13, ACOT2, ACOT4, ACOT7, ACOT8, ACOT9, ACSBG2, BAAT, GNPAT, HIBCH, NUDT7, PPT1, THEM4, THEM5

Set: coa hydrolase activity
Catalysis of the reaction: X-CoA + H2O = X + CoA; X may be any group. (Gene Ontology, GO_0016289)
Link: http://amigo.geneontology.org/amigo/term/GO:0016289
